Organism: Homo sapiens
Source: PanelApp Australia gene panels (green: diagnostic grade; amber: borderline; red: low evidence) (part 6 of 6)

Genes on the panel, continued:
- SLC35D1: red, (biallelic; Schneckenbecken dysplasia 269250, MONDO:0010013)
- SLC37A4: green, (both monoallelic and biallelic; Glycogen storage disease Ib, MIM# 232220; Glycogen storage disease Ic, MIM# 232240)
- SLC39A14: amber, (biallelic; Hypermanganesemia with dystonia 2, MIM# 617013) PMID:31089831
- SLC39A4: green, (biallelic; Acrodermatitis enteropathica, MIM# 201100) PMID:28722865
- SLC39A7: green, (biallelic; Agammaglobulinaemia 9, autosomal recessive, MIM# 619693) PMID:30718914
- SLC39A8: green, (biallelic; Congenital disorder of glycosylation, type IIn , MIM#16721) PMID:28722865
- SLC3A1: red, (both monoallelic and biallelic; Cystinuria, MIM# 220100)
- SLC41A1: red, (biallelic; Nephronophthisis-like nephropathy 2, MIM# 619468) PMID:23661805
- SLC45A2: red, (biallelic; Albinism, oculocutaneous, type IV, MIM# 606574)
- SLC46A1: green, (biallelic; Folate malabsorption, hereditary, MIM# 229050)
- SLC4A1: green, (biallelic; Distal renal tubular acidosis 4 with haemolytic anaemia MIM# 611590) PMID:31600044
- SLC4A10: red, (monoallelic; Epilepsy & mental retardation)
- SLC4A11: red, (both monoallelic and biallelic; Corneal endothelial dystrophy and perceptive deafness, MIM# 217400)
- SLC4A4: red, (biallelic; Renal tubular acidosis, proximal, with ocular abnormalities, MIM# 604278)
- SLC52A2 (solute carrier family 52 member 2): green, (biallelic; Brown-Vialetto-Van Laere syndrome 2, MIM# 614707)
- SLC52A3 (solute carrier family 52 member 3): green, (biallelic; Brown-Vialetto-Van Laere syndrome 1, MIM# 211530)
- SLC5A1: green, (biallelic; Glucose/galactose malabsorption, MIM# 606824)
- SLC5A2: red, (both monoallelic and biallelic (but biallelic mutations cause a more severe disease form); Renal glucosuria, MIM# 233100)
- SLC5A5: green, (biallelic; Thyroid dyshormonogenesis 1, MIM# 274400) PMID:33272083
- SLC5A6: green, (biallelic; Neurodegeneration, infantile-onset, biotin-responsive, MIM# 618973)
- SLC5A7: green, (biallelic; Myasthenic syndrome, congenital, 20, presynaptic, MIM# 617143) PMID:20301347
- SLC6A19: red, (biallelic; Hartnup disorder, MIM # 234500)
- SLC6A2: red, (monoallelic; Orthostatic intolerance)
- SLC6A5: amber, (biallelic; Hyperekplexia 3, MIM#614618)
- SLC6A8: amber, (x-linked; Cerebral creatine deficiency syndrome 1, MIM# 300352) PMID:24953403
- SLC7A7: green, (biallelic; Lysinuric protein intolerance, MIM# 222700) PMID:20301535
- SLC7A9: red, (both monoallelic and biallelic; Cystinuria, MIM# 220100)
- SLC9A3: amber, (biallelic; Diarrhoea 8, secretory sodium, congenital, MiM# 616868)
- SLC9A6: red, (x-linked; Mental retardation, X-linked syndromic, Christianson type, MIM# 300243)
- SLCO1B1: red, (biallelic; Hyperbilirubinemia, Rotor type, digenic)
- SLCO1B3: red, (biallelic; Hyperbilirubinemia, Rotor type, digenic)
- SLCO2A1: red, (both monoallelic and biallelic; Hypertrophic osteoarthropathy, primary, autosomal recessive 2, MIM# 614441; Hypertrophic osteoarthropathy, primary, autosomal dominant, MIM# 167100) PMID:22331663 PMID:27134495
- SLITRK6: green, (biallelic; Deafness and myopia MIM#221200)
- SLX4: green, (biallelic; Fanconi anaemia, complementation group P, MIM# 613951)
- SMAD1: red, (monoallelic; Pulmonary arterial hypertension)
- SMAD2: green, (monoallelic; Loeys-Dietz syndrome 6, MIM# 619656)
- SMAD3: green, (monoallelic; Loeys-Dietz syndrome 3, MIM# 613795) PMID:20301312
- SMAD4: red, (monoallelic; Polyposis, juvenile intestinal, MIM# 174900; Myhre syndrome, MIM# 139210) PMID:20301642
- SMAD6 (SMAD family member 6): red, (monoallelic; Cardiovascular malformation, congenital)
- SMAD9: red, (monoallelic; Pulmonary arterial hypertension)
- SMARCAL1: amber, (biallelic; Schimke immune-osseous dysplasia MIM# 242900)
- SMARCD2: green, (biallelic; Specific granule deficiency 2 MIM#617475)
- SMC1A: red, (x-linked; Cornelia de Lange syndrome 2, MIM# 300590; Epileptic encephalopathy, early infantile, 85, with or without midline brain defects, MIM# 301044)
- SMN1: green, (biallelic; Spinal muscular atrophy type 1, MIM#253300)
- SMO: red, (monoallelic; Medulloblastoma)
- SMPD1: green, (biallelic; Niemann-Pick disease, type A, MIM# 257200; Niemann-Pick disease, type B, MIM# 607616) PMID:20301544
- SMPX: red, (x-linked; Deafness, X-linked 4, MIM# 300066)
- SNAP25: red, (monoallelic; Neurodevelopmental disorder, MONDO:0700092, SNAP25-related) PMID:20301347
- SNAP29: red, (biallelic; Cerebral dysgenesis, neuropathy, ichthyosis, and palmoplantar keratoderma syndrome)
- SNTA1: red, (monoallelic; Long QT syndrome 12 MIM#612955)
- SNX10: green, (biallelic; Osteopetrosis, autosomal recessive 8 MIM#615085)
- SOD1: red, (monoallelic; Amyotrophic lateral sclerosis)
- SORD: red, (biallelic; Sorbitol dehydrogenase deficiency with peripheral neuropathy MIM#618912)
- SOX10: red, (monoallelic; Shah-Waardenburg syndrome)
- SOX18: red, (monoallelic; Hypotrichosis-lymphedema-telangiectasia syndrome)
- SOX3: amber, (x-linked; Panhypopituitarism, X-linked MIM#312000)
- SOX9: red, (monoallelic; Campomelic dysplasia, MIM# 114290)
- SP110: green, (biallelic; Hepatic veno-occlusive disease with immunodeficiency MIM#235550)
- SP7: amber, (biallelic; Osteogenesis imperfecta, type XII, MIM# 613849) PMID:36881265
- SPARC: red, (biallelic; Osteogenesis imperfecta, type XVII, MIM# 616507) PMID:26027498 PMID:34462290
- SPEG (striated muscle enriched protein kinase): red, (biallelic; Centronuclear myopathy 5, MIM# 615959) PMID:26578207 PMID:25087613
- SPINK5: red, (biallelic; Netherton syndrome MIM# 256500)
- SPR: green, (biallelic; Dystonia, dopa-responsive, due to sepiapterin reductase deficiency, MIM# 612716)
- SPRED1: red, (monoallelic; Legius syndrome, MIM# 611431)
- SPTA1: red, (both monoallelic and biallelic (but biallelic mutations cause a more severe disease form); Elliptocytosis-2 MIM# 130600; Pyropoikilocytosis MIM# 266140)
- SPTB: red, (monoallelic; Anaemia, neonatal haemolytic, fatal or near-fatal MIM# 617948)
- SPTLC1: amber, (monoallelic; Neuropathy, hereditary sensory and autonomic, type IA, MIM# 162400)
- SPTLC2: red, (monoallelic; Neuropathy, hereditary sensory and autonomic, type IC)
- SRCAP: red, (monoallelic; Floating-Harbor syndrome MIM#136140; Developmental delay, hypotonia, musculoskeletal defects, and behavioral abnormalities, MIM# 619595)
- SRP54: green, (monoallelic; Neutropenia, severe congenital, 8, autosomal dominant, MIM# 618752)
- ST14: red, (biallelic; Ichthyosis hypotrichosis syndrome)
- ST3GAL5: red, (biallelic; Amish infantile epilepsy syndrome)
- STAC3: red, (biallelic; Myopathy, congenital, Baily-Bloch, MIM# 255995) PMID:28411587 PMID:30168660
- STAR: green, (biallelic; Congenital lipoid adrenal hyperplasia, MIM#201710)
- STAT1: green, (biallelic; Immunodeficiency 31B, mycobacterial and viral infections, autosomal recessive MIM#613796)
- STAT3: green, (monoallelic; Autoimmune disease, multisystem, infantile-onset, 1 MIM# 615952)
- STIM1: green, (biallelic; Immunodeficiency 10 MIM612783)
- STK11: amber, (monoallelic; Peutz-Jeghers syndrome, MIM# 175200) PMID:20301443
- STK4: green, (biallelic; T-cell immunodeficiency, recurrent infections, autoimmunity, and cardiac malformations MIM#614868)
- STRA6: red, (biallelic; Microphthalmia, syndromic 9, MIM# 601186)
- STRC: amber, (biallelic; Deafness, autosomal recessive 16, MIM# 603720)
- STS: red, (x-linked; Ichthyosis, X-linked, MIM# 308100)
- STX11: green, (biallelic; Haemophagocytic lymphohistiocytosis, familial, 4, MIM#603552)
- STX16: green, (monoallelic; Pseudohypoparathyroidism, type IB MIM#603233)
- STXBP1: red, (monoallelic; Developmental and epileptic encephalopathy 4, MIM# 612164)
- STXBP2: green, (biallelic; Hemophagocytic lymphohistiocytosis, familial, 5, MIM# 613101)
- SUCLA2: red, (biallelic; Mitochondrial DNA depletion syndrome 5 (encephalomyopathic with or without methylmalonic aciduria), MIM# 612073, MONDO:0012791)
- SUCLG1: red, (biallelic; Mitochondrial DNA depletion syndrome 9 (encephalomyopathic type with methylmalonic aciduria) MIM#245400)
- SUFU: red, (monoallelic; {Medulloblastoma} MIM#155255)
- SUOX: amber, (biallelic; Sulfite oxidase deficiency, MIM# 272300)
- SURF1: red, (biallelic; Charcot-Marie-Tooth disease, type 4K MIM#616684; Mitochondrial complex IV deficiency, nuclear type 1 MIM#220110)
- SYNE4: red, (biallelic; Hearing loss)
- SYT14: red, (biallelic; Spinocerebellar ataxia, autosomal recessive 11)
- SYT2: green, (biallelic; Myasthenic syndrome, congenital, 7B, presynaptic, autosomal recessive MIM#619461)
- TAB2: red, (monoallelic; Congenital heart disease, nonsyndromic)
- TAFAZZIN: red, (x-linked; Barth syndrome, MIM#302060) PMID:25299040
- TANGO2: green, (biallelic; Metabolic encephalomyopathic crises, recurrent, with rhabdomyolysis, cardiac arrhythmias, and neurodegeneration, MIM# 616878)
- TARDBP: red, (monoallelic; Amyotrophic lateral sclerosis type 10)
- TAT: green, (biallelic; Tyrosinemia, type II, MIM#276600)
- TBC1D24: red, (biallelic; DOORS syndrome MIM#220500)
- TBCE: red, (biallelic; Hypoparathyroidism retardation dysmorphism syndrome)
- TBL1X: green, (x-linked; Hypothyroidism, congenital, nongoitrous, 8 MIM#301033)
- TBX1: red, (monoallelic; DiGeorge syndrome MIM# 188400; Velocardiofacial syndrome MIM# 192430)
- TBX19: green, (biallelic; Adrenocorticotropic hormone deficiency, MIM#201400) PMID:30086867
- TBX20: red, (monoallelic; Congenital heart disease)
- TBX5: red, (monoallelic; Holt-Oram syndrome, MIM# 142900)
- TCAP (titin-cap): red, (biallelic; Cardiomyopathy, dilated; Muscular dystrophy, limb-girdle, type 2G)
- TCF3: green, (both monoallelic and biallelic; Agammaglobulinaemia 8, autosomal dominant, MIM# 616941; Agammaglobulinaemia 8B, autosomal recessive, MIM# 619824)
- TCIRG1: green, (biallelic; Osteopetrosis, autosomal recessive 1, MIM# 259700)
- TCN2: green, (biallelic; Transcobalamin II deficiency MIM# 275350) PMID:32841161 PMID:33685478
- TCOF1: red, (monoallelic; Treacher Collins syndrome 1, MIM# 154500)
- TCTN1 (tectonic family member 1): red, (biallelic; Joubert syndrome)
- TCTN3: red, (biallelic; Joubert syndrome)
- TECRL: amber, (biallelic; Ventricular tachycardia, catecholaminergic polymorphic, 3, MIM#	614021)
- TECTA: green, (both monoallelic and biallelic; Deafness, autosomal recessive 21 603629; Deafness, autosomal dominant 8/12 601543)
- TERC: amber, (monoallelic; Dyskeratosis congenita)
- TERT: amber, (monoallelic; Dyskeratosis congenita)
- TF: green, (biallelic; Atransferrinemia MIM#209300)
- TFAP2A: red, (monoallelic; Branchiooculofacial syndrome, MIM 107580)
- TFAP2B: red, (monoallelic; Char syndrome, MIM 169100)
- TFG: red, (both monoallelic and biallelic; Hereditary motor and sensory neuropathy, Okinawa type, MIM# 604484; Spastic paraplegia 57, autosomal recessive, MIM# 615658)
- TFR2: red, (biallelic; Hemochromatosis type 3)
- TG: green, (biallelic; Thyroid dyshormonogenesis 3, MIM# 274700) PMID:33272083
- TGFB1: red, (monoallelic; Camurati-Engelmann disease)
- TGFB2: green, (monoallelic; Loeys-Dietz syndrome 4, MIM#	614816)
- TGFB3: green, (monoallelic; Loeys-Dietz syndrome 5 , MIM#615582)
- TGFBR1: green, (monoallelic; Loeys-Dietz syndrome 1, MIM# 609192)
- TGFBR2: green, (monoallelic; Loeys-Dietz syndrome 2, MIM# 610168)
- TGIF1: red, (monoallelic; Holoprosencephaly-4)
- TGM1: red, (biallelic; Ichthyosis, congenital, autosomal recessive 1 (MIM#242300))
- TGM5: red, (biallelic; Peeling skin syndrome 2, MIM# 609796)
- TH: green, (biallelic; Tyrosine hydroxylase deficiency, MIM#605407) PMID:20301610
- THAP11: red, (biallelic; Methylmalonic aciduria, cblC type-like, MIM# 620940; Inborn disorder of cobalamin metabolism and transport, MONDO:0019220, THAP11-related)
- THBD: red, (monoallelic; Haemolytic uraemic syndrome)
- THBS1: red, (monoallelic; Pulmonary hypertension)
- THRA: green, (monoallelic; Hypothyroidism, congenital, nongoitrous, 6, MIM# 614450) PMID:33272083 PMID:32349464
- THRB: red, (both monoallelic and biallelic; Thyroid hormone resistance, MIM# 188570; Thyroid hormone resistance, autosomal recessive, MIM# 274300)
- TIMM8A: red, (x-linked; Mohr-Tranebjaerg syndrome MIM#304700) PMID:20301395
- TINF2: amber, (monoallelic; Dyskeratosis congenita)
- TJP2: red, (biallelic; Hypercholanemia, familial)
- TK2: green, (biallelic; Mitochondrial DNA depletion syndrome 2 (myopathic type), 609560) PMID:23230576 PMID:29602790
- TMC1 (transmembrane channel like 1): green, (biallelic; Deafness, autosomal recessive 7 MIM#600974) PMID:11850618 PMID:26879195
- TMC8 (transmembrane channel like 8): red, (biallelic; Epidermodysplasia verruciformi)
- TMEM127 (transmembrane protein 127): red, (monoallelic; Pheochromocytoma/paraganglioma syndrome 8, MIM# 621687)
- TMEM165: amber, (biallelic; Congenital disorder of glycosylation, type IIk MIM#614727)
- TMEM216 (transmembrane protein 216): red, (biallelic; Joubert syndrome; Meckel syndrome)
- TMEM237: red, (biallelic; Joubert syndrome)
- TMEM38B: green, (biallelic; Osteogenesis imperfecta, type XIV , MIM#615066) PMID:23054245 PMID:28323974
- TMEM43: red, (monoallelic; Arrhythmogenic right ventricular dysplasia 5 MIM#604400) PMID:20301310 PMID:34674311
- TMEM67: red, (biallelic; COACH syndrome MIM#216360; Joubert syndrome MIM#10688) PMID:20232449 PMID:26092869
- TMIE (transmembrane inner ear): green, (biallelic; Deafness, autosomal recessive 6 MIM#600971) PMID:20301607 PMID:33987950
- TMPO: red, (monoallelic; Cardiomyopathy, dilated)
- TMPRSS3: green, (biallelic; deafness, autosomal recessive MIM#601072) PMID:34868270
- TNFAIP3: red, (monoallelic; Autoinflammatory syndrome, familial, Behcet-like 1 MIM#616744)
- TNFRSF11A: green, (biallelic; Osteopetrosis, autosomal recessive 7 - MIM# 612301) PMID:36031188 PMID:35812760
- TNFRSF11B: amber, (biallelic; Paget disease of bone 5, juvenile-onset MIM#239000) PMID:25108083 PMID:34166796
- TNFRSF13B: red, (both monoallelic and biallelic; Immunodeficiency, common variable, 2 MIM#240500)
- TNFRSF13C: red, (biallelic; Immunodeficiency, common variable, 4	MIM#613494)
- TNFRSF1A: red, (monoallelic; Periodic fever, familial MIM#142680)
- TNFSF11: amber, (biallelic; Osteopetrosis, autosomal recessive 2 MIM#259710) PMID:17632511 PMID:36031188
- TNNC1 (troponin C1, slow skeletal and cardiac type): amber, (monoallelic; Cardiomyopathy, dilated)
- TNNI2: red, (monoallelic; Arthrogryposis, distal, type 2B1 MIM#601680) PMID:34502093
- TNNI3: amber, (monoallelic; Familial hypertrophic cardiomyopathy; Cardiomyopathy, dilated)
- TNNT1: red, (biallelic; Nemaline myopathy 5, Amish type MIM#605355) PMID:29931346 PMID:10952871
- TNNT2: amber, (monoallelic; Familial hypertrophic cardiomyopathy; Cardiomyopathy, dilated)
- TNNT3: red, (monoallelic; Arthrogryposis, distal MIM#618435) PMID:19309503
- TNXB: red, (biallelic; Ehlers-Danlos syndrome due to tenascin X deficiency)
- TOP2B: amber, (monoallelic; B-cell immunodeficiency, distal limb anomalies, and urogenital malformations MIM#609296)
- TP53 (tumor protein p53): green, (monoallelic; Li-Fraumeni syndrome MIM#151623) PMID:28572266
- TPK1: green, (biallelic; Thiamine metabolism dysfunction syndrome 5 (episodic encephalopathy type) MIM#614458)
- TPM1: amber, (monoallelic; Cardiomyopathy, hypertrophic)
- TPM2: red, (monoallelic; Arthrgryposis MIM#108120; Nemaline myopathy MIM#609285) PMID:27726070
- TPM3 (tropomyosin 3): red, (monoallelic; CAP myopathy 1, MIM# 609284; Myopathy, congenital, with fiber-type disproportion, MIM# 255310) PMID:26307083 PMID:35668205
- TPO: green, (biallelic; Thyroid dyshormonogenesis 2A MIM#274500)
- TPP1: green, (biallelic; Ceroid lipofuscinosis, neuronal, 2 MIM#204500 (Batten disease)) PMID:32684372 PMID:31884868
- TPRN: green, (biallelic; Deafness, autosomal recessive 79, MIM# 613307)
- TRAC (T cell receptor alpha constant): red, (biallelic; Immunodeficiency 7, TCR-alpha/beta deficient, MIM#615387) PMID:21206088
- TRAPPC2: red, (x-linked; Spondyloepiphyseal dysplasia tarda MIM#313400) PMID:20301324
- TRDN: amber, (biallelic; Cardiac arrhythmia syndrome, with or without skeletal muscle weakness, MIM# 615441)
- TREX1: amber, (biallelic; Aicardi-Goutieres syndrome 1 MIM#225750) PMID:20301648 PMID:32877590
- TRH: red, (biallelic; Thyrotropin-releasing hormone deficiency)
- TRHR: green, (biallelic; Hypothyroidism, congenital, nongoitrous, 7, MIM# 618573) PMID:9141550 PMID:19213692
- TRIM28: green, (monoallelic; Wilms tumor 7, MIM# 621332) PMID:30694527
- TRIM32 (tripartite motif containing 32): red, (biallelic; Muscular dystrophy, limb-girdle, autosomal recessive 8 MIM#254110) PMID:21496629 PMID:23142638
- TRIM37: red, (biallelic; Mulibrey nanism MIM#253250) PMID:7735507 PMID:30586926
- TRIOBP (TRIO and F-actin binding protein): green, (biallelic; Deafness, autosomal recessive 28, MIM#609823) PMID:16385457 PMID:16385458
- TRIP11: red, (biallelic; Achondrogenesis type 1A)
- TRMU (tRNA mitochondrial 2-thiouridylase): green, (biallelic; Liver failure, transient infantile MIM# 613070) PMID:19732863 PMID:36305855
- TRNT1: amber, (biallelic; Sideroblastic anemia with B-cell immunodeficiency, periodic fevers, and developmental delay MIM#616084)
- TRPM2: red, (monoallelic; ALS and Parkinson's disease)
- TRPM4: red, (monoallelic; Progressive familial heart block, type IB, MIM# 604559) PMID:19726882 PMID:33381229
- TRPM6: green, (biallelic; Hypomagnesemia 1, intestinal MIM#602014)
- TSC1: red, (monoallelic; Tuberous sclerosis 1, MIM#191100) PMID:20301399
- TSC2: red, (monoallelic; Tuberous sclerosis 2, MIM#613254) PMID:21309039 PMID:11112665
- TSEN54: red, (biallelic; Pontocerebellar hypoplasia type 2A MIM#277470) PMID:20301773
- TSFM: red, (biallelic; Combined oxidative phosphorylation deficiency)
- TSHB: green, (biallelic; Hypothyroidism, congenital, nongoitrous 4, MIM#275100) PMID:31166470 PMID:35102753
- TSHR: green, (biallelic; Hypothyroidism, congenital, nongoitrous, 1 - MIM#275200) PMID:8981017 PMID:20515734
- TSPEAR: red, (biallelic; Sensorineural deafness)
- TSPYL1: red, (biallelic; Sudden infant death with dysgenesis of the testes syndrome)
- TSR2: red, (x-linked; Diamond-Blackfan anaemia 14 with mandibulofacial dysostosis, MIM# 300946) PMID:24942156 PMID:11424144
- TTC21B: red, (both monoallelic and biallelic; Short-rib thoracic dysplasia 4 with or without polydactyly, MIM# 613819; Nephronophthisis 12, MIM# 613820) PMID:25492405 PMID:33875766
- TTC7A: red, (biallelic; Immunodeficiency, combined, with intestinal atresias, MIM#243150) PMID:30553809 PMID:34975848
- TTN: amber, (monoallelic; Centronuclear myopathy; Cardiomyopathy, dilated)
- TTPA: green, (biallelic; Ataxia with isolated vitamin E deficiency MIM#277460) PMID:20301419 PMID:25614784
- TTR: red, (monoallelic; Amyloidosis, hereditary, transthyretin-related MIM#105210) PMID:20301373 PMID:3032328
- TUBA8 (tubulin alpha 8): red, (biallelic; Polymicrogyria with optic nerve hypoplasia)
- TUBB1: green, (monoallelic; Congenital hypothyroidism, MONDO:0018612, TUBB1-related; Macrothrombocytopenia, autosomal dominant, TUBB1-related, OMIM # 613112) PMID:30446499
- TUBB4B: red, (monoallelic; Leber congenital amaurosis with early-onset deafness	MIM#617879)
- TWIST1: red, (monoallelic; Craniosynostosis 1, MIM# 123100; Saethre-Chotzen syndrome with or without eyelid anomalies, MIM# 101400) PMID:32487807 PMID:32909287
- TWNK: red, (biallelic; Mitochondrial DNA depletion syndrome 7 (hepatocerebral type) 271245) PMID:16135556 PMID:19304794
- TYMP: red, (biallelic; Mitochondrial DNA depletion syndrome 1 (MNGIE type) MIM#603041) PMID:33825174 PMID:20301358
- TYR: red, (biallelic; Oculocutaneous albinism type 1 MIM## 203100, # 606952) PMID:17980020 PMID:33599182
- UBA1: red, (x-linked; Spinal muscular atrophy, X-linked infantile)
- UBE2T: green, (biallelic; Fanconi anaemia, complementation group T, MIM# 616435) PMID:32646888 PMID:26119737
- UBR1: red, (biallelic; Johanson-Blizzard syndrome MIM#243800) PMID:24599544
- UCP2: red, (monoallelic; Hyperinsulinism, ORPHA:276556; Hyperinsulinism) PMID:28681398 PMID:27967291
- UGT1A1: green, (biallelic; Crigler-Najjar syndrome, type I, MIM#	218800) PMID:26595536 PMID:29448836
- UGT1A4: red, (biallelic; Crigler-Najjar syndrome)
- UGT1A5: red, (biallelic; UDP glucuronosyltransferase deficiency)
- UMOD: red, (monoallelic; Tubulointerstitial kidney disease MIM#162000) PMID:20301530
- UMPS: green, (biallelic; Orotic aciduria	MIM#258900)
- UNC13D (unc-13 homolog D): green, (biallelic; Haemophagocytic lymphohistiocytosis, familial, 3, MIM#608898) PMID:20301617
- UNG: amber, (biallelic; Immunodeficiency with hyper IgM, type 5 MIM#608106)
- UQCRB: red, (biallelic; Mitochondrial complex III deficiency)
- UQCRQ: red, (biallelic; Mitochondrial complex III deficiency)
- UROD (uroporphyrinogen decarboxylase): red, (biallelic; Porphyria, hepatoerythropoietic MIM#176100) PMID:24175354 PMID:17360334
- UROS: green, (biallelic; Porphyria, congenital erythropoietic MIM#263700) PMID:24027798
- USH1C: green, (biallelic; Usher syndrome type 1 MIM#276904) PMID:20301442
- USH1G: green, (biallelic; Usher syndrome type 1 MIM#606943) PMID:20301442
- USH2A: green, (biallelic; Usher Syndrome Type II MIM#276901) PMID:20301515 PMID:36041150
- USP18 (ubiquitin specific peptidase 18): amber, (biallelic; Pseudo-TORCH syndrome 2	MIM#617397)
- UTP4: red, (biallelic; North American Indian childhood cirrhosis)
- VAMP1 (vesicle associated membrane protein 1): green, (biallelic; Myasthenic syndrome, congenital, 25, MIM# 618323) PMID:28168212 PMID:28253535
- VCAN (versican): red, (monoallelic; Wagner syndrome MIM#143200) PMID:16043844 PMID:20301747
- VCL: amber, (monoallelic; Cardiomyopathy, dilated)
- VCP: red, (monoallelic; Inclusion body myopathy with early-onset Paget disease and frontotemporal dementia MIM#167320; Charcot-Marie-Tooth disease, type 2Y, MIM# 616687) PMID:16247064 PMID:21145000
- VDR: green, (biallelic; Rickets, vitamin D-resistant, type IIA MIM#277440) PMID:32596195 PMID:31926093
- VHL (von Hippel-Lindau tumor suppressor): green, (monoallelic; von Hippel-Lindau syndrome MIM#193300) PMID:20301636 PMID:33945366
- VIPAS39 (VPS33B interacting protein, apical-basolateral polarity regulator, spe-39 homolog): red, (biallelic; Arthrogryposis, renal dysfunction, and cholestasis MIM#613404) PMID:35761207
- VKORC1: green, (biallelic; Vitamin K-dependent clotting factors, combined deficiency of, 2 MIM#607473)
- VLDLR: red, (biallelic; Cerebellar hypoplasia and mental retardation with or without quadrupedal locomotion MIM#224050)
- VPS13A: red, (biallelic; Choreoacanthocytosis MIM#200150)
- VPS13B: red, (biallelic; Cohen syndrome MIM#216550)
- VPS33B: red, (biallelic; Arthrogryposis, renal dysfunction, and cholestasis MIM#208085) PMID:15052268 PMID:15052268
- VPS45: green, (biallelic; Neutropenia, severe congenital, 5, autosomal recessive, MIM#615285) PMID:30294941 PMID:32037586
- VPS53: red, (biallelic; Progressive cerebello-cerebral atrophy)
- VSX1: red, (monoallelic; Keratoconus)
- VWF: amber, (monoallelic; von Willebrand disease)
- WAS: green, (x-linked; Neutropenia, severe congenital, X-linked , MIM#300299; Thrombocytopaenia, X-linked, MIM# 313900) PMID:20301357
- WDR1: green, (biallelic; Periodic fever, immunodeficiency, and thrombocytopenia syndrome MIM#150550)
- WDR19: red, (biallelic; Nephronophthisis)
- WDR35: red, (biallelic; Cranioectodermal dysplasia)
- WDR36: red, (monoallelic; Glaucoma)
- WDR62: red, (biallelic; Microcephaly 2, primary, autosomal recessive, with or without cortical malformations MIM#604317) PMID:35188728
- WDR72: green, (biallelic; Amelogenesis imperfecta, type IIA3, MIM# 613211; Distal RTA MONDO:0015827)
- WFS1: red, (biallelic; Wolfram syndrome MIM#222300) PMID:20301750 PMID:11317350
- WHRN: green, (biallelic; Usher syndrome, type 2D, MIM# 611383; Deafness, autosomal recessive 31, MIM# 607084) PMID:15841483 PMID:28254438
- WIPF1: green, (biallelic; Wiskott-Aldrich syndrome 2 MIM#614493)
- WNK1: green, (monoallelic; Pseudohypoaldosteronism 2C (PHA2C), MIM#614492)
- WNK4: green, (monoallelic; Pseudohypoaldosteronism, type IIB MIM#614491)
- WNT3: red, (biallelic; Tetra-amelia, autosomal recessive)
- WNT5A: red, (monoallelic; Robinow syndrome)
- WNT7A (Wnt family member 7A): red, (biallelic; Ulna and fibula absence of with severe limb deficiency)
- WRAP53: red, (biallelic; Dyskeratosis congenita, autosomal recessive 3, MIM# 613988) PMID:32303682 PMID:21205863
- WRN: red, (biallelic; Werner syndrome MIM#277700) PMID:20301687
- WT1: green, (monoallelic; Wilms tumor, type 1, MIM#194070)
- XIAP: green, (x-linked; Lymphoproliferative syndrome, X-linked, 2, MIM# 300635) PMID:22228567 PMID:20489057
- XPA: green, (biallelic; Xeroderma pigmentosum, group A MIM#278700)
- XPC: green, (biallelic; Xeroderma pigmentosum, group C MIM#278720) PMID:26255934
- YARS2: red, (biallelic; Myopathy, lactic acidosis, and sideroblastic anemia)
- ZAP70: green, (biallelic; Immunodeficiency MIM#176947) PMID:20301777
- ZBTB24: amber, (biallelic; Immunodeficiency-centromeric instability-facial anomalies syndrome 2 MIM#614069)
- ZEB2: red, (monoallelic; Mowat-Wilson syndrome MIM# 235730) PMID:20301585
- ZFPM2: red, (monoallelic; Tetralogy of Fallot)
- ZIC2: red, (monoallelic; Holoprosencephaly MIM#603073) PMID:29442327
- ZIC3: red, (x-linked; X linked heterotaxy and congenital heart defects MIM:306955) PMID:29442328 PMID:27406248
- ZMPSTE24: red, (biallelic; Restrictive dermopathy 1, MIM# MIM:275210) PMID:28050601
- ZNF143: red, (biallelic; Combined methylmalonic acidemia and homocystinuria, cblX like 1)
- ZNF252P: red, (monoallelic; Hypothyroidism)
- ZNF469: red, (biallelic; Brittle cornea syndrome MIM#229200) PMID:31496642
- ZNF674 (zinc finger protein 674): red, (x-linked; Mental retardation)

Panel: Genomic newborn screening: BabyScreen+
This panel has been curated for use by the BabyScreen+ newborn screening project. Criteria used in condition selection: -Analytical validity:the variant spectrum is currently reliably detectable by accredited WGS pipelines. -Clinical validity: the gene-disease relationship is well established (generally corresponding to Strong/Definitive by ClinGen criteria) -Disease onset: exclusively or predominantly in childhood (<5 years) -Disease severity: causing significant morbidity or mortality -Diseases with an effective treatment available that alters the natural history of disease (e.g. medication, dietary supplement, enzyme replacement therapy, transplantation, gene therapy) Desirable: non-genetic confirmatory testing available Sources used in the development of this panel: gene lists developed by BabySeq, NC-Nexus, BeginNGS, BabyBeyond, Acute Care Additional Paediatric Findings, Guardian, Generation Study; additional resources rx-genes (PMID 33350578), TreatableID app (PMID 33845862), ClinGen Pediatric Actionability consensus assertions (definitive, strong and moderate; December 2022). Version 1.0 of the panel was used in the BabyScreen+ study (PMID 38275146, 41068466)
Parent terms: is a Screening
